# paraterminal gyrus, right

Organism: Homo sapiens
Source: Harmonizome dataset Allen Brain Atlas Adult Human Brain Tissue Gene Expression Profiles
Set type: tissue
Association: gene-tissue associations by differential expression of gene across tissues
Measurement: gene expression by microarray

High expression (1606):
MFSD6L, FFAR3, SCARA5, PROKR2, SMIM1, IL17D, DDB1, CLDN6, PIK3R5, FATE1, ADAM8, PEX10, DIO3, ZFP64, MED29, VWCE, ATP2C2, MAPK3, KRT1, FLJ11292, GPR179, EDARADD, ITM2C, TRIM15, PRODH,
RGR, IRX5, EMID1, TTLL10, SIRT3, HPR, GUCY2GP, IGSF23, NAT16, LOC440792, POLE4, KRTAP26-1, IGFBP5, NXNL2, LOXL3, MAP3K19, LINC01565, RNF187, CHCHD2P6, OR2M3, OPN1LW, SBF1, SLURP1, UNC5CL, OPN1MW,
FAM9B, FOLR2, HBE1, COLCA1, KRTAP4-4, ANKDD1A, MGMT, ADTRP, PMS2P1, RETN, BORCS8-MEF2B, SLC51B, S100A5, MYO3A, MIR9-2HG, SELENBP1, LYRM9, TMPRSS5, AKR7A2, AMELY, LYZL1, AGAP3, KLK3, LOC440895, FGFBP3,
ACKR3, DDX54, AGBL1, KRTAP21-1, UBE2Q2P1, SOX3, ZNF395, OR6T1, DNAI2, LRRC23, SAXO4, ROPN1L, DNAH10, VSIG4, CGB1, MLC1, LAX1, CACNG6, OR4A47, LRRC2, FRMD4A, POTEI, DYDC2, ADH4, LOC100132644,
PCSK4, BTNL10P, KLHL31, HKDC1, FAM181A, CFAP58, TSPO2, PIK3AP1, LOC729859, ADORA2B, PPP1R16A, FGF21, RSPH14, SRY, CRIP1, IL36B, RPL29P2, MYCBPAP, BPNT1, ROBO3, CD28, MYL5, FZD8, PGA3, FUT5,
ODAD2, PPP6R1, LRRC56, CATSPER4, KRT32, NHLRC4, TEKT2, LRRC43, THRA, TPTE2P3, SPATS1, CFAP73, FOXJ1, CAPS, FAM180A, MT1M, CCDC13, AKR7L, BTBD19, OAS1, ARMH1, SPAG8, CLU, FBXO15, OR10A4,
TOGARAM2, ENO1, DNAAF1, CFAP52, SLC25A48, TYMP, CTSH, GAS2L2, TEKT4, C6orf52, PLD4, LOC148430, SLC25A53, GAS2L1P2, LCA5L, DPPA5, SPANXA2-OT1, OR2AT4, KRTAP4-5, DIAPH3, RPLP0P2, C11orf97, DNAH2, MT1A, GGNBP1,
ABI3, IQGAP2, PNPLA7, TSNAXIP1, SPATA4, KRTAP5-3, LOC100287590, KRTAP20-3, RHO, LY96, TOP1MT, SPMIP8, C16orf95, CFAP299, FHAD1, SNX20, RSPH10B, FAM167A-AS1, CFAP184, FIMP1, DNAH5, DNAI1, MORN5, DYNLRB2, CFAP210,
DNAH12, LRRC46, DRC3, CFAP70, CFAP43, CFAP300, SYTL3, PPP1R42, DLEC1, WDR38, TTC29, SLC6A16, CLXN, DCDC1, RSPH9, EZR, USP43, DNAH9, PHLDB3, CFAP206, VWA3A, LRTOMT, DRC10, NEBL-AS1, MYL3,
BCAN, RGS22, FSCN2, RSPH1, CFAP276, CFAP53, CHI3L2, CD226, C1QL4, CCDC74A, SETSIP, CAPSL, NKAIN3, DAW1, EDDM3A, DNAAF8, TMEM231, COL6A2, AKR7A3, LRRIQ1, UMPS, LINC02901, NPLOC4, RIBC1, GOLGA8EP,
ZNF473CR, CIMIP6, SPATA33, CYP4F2, TSPAN6, SLC52A1, TTC21A, DUOXA2, EFHB, CCDC170, SFTPD, DRC2, DNAH3, RNPS1, UBXN11, NHSL3, OR6C2, KRTAP3-1, CC2D2A, C22orf23, SNX31, HOXC4, HMGB3P30, OR10G8, OR10V1,
DZIP1, RFX1, CIMAP3, ZMYND10, CKS1BP6, OTOP3, PLTP, CCDC81, OR6V1, CAPG, FOLR1, MOK, OR1D2, TSKU, CFAP263, KCNK6, PRKD2, MYLK3, ST6GALNAC2, DNAI4, LSP1, CFAP161, TMEM233, SPAG6, DUSP18,
RPS10P7, CR1, NEK11, EFHC1, CYP2D6, SPMIP6, CDK9, NUP62CL, DCDC2, SCO2, CFAP221, C4BPB, TMEM67, ACOT9, DNAH7, KRTAP6-3, RAB34, CCDC8, C11orf16, CFAP44, EFHC2, ATXN3L, DNAAF3, FPR2, ANGPTL1,
HEMK1, CES1, ADIG, PHPT1, CFAP126, NNAT, C2orf81, GFI1B, MIR663AHG, PUF60, CAMP, UBAP1L, GLB1L, ANXA1, SIRPG, PABIR3, TRIM49B, FAM216B, DNAJC30, AXDND1, EFCAB6, CLDN18, COL8A1, CIB1, WWC2,
LINC00671, DNAI3, PIERCE1, GLP2R, MAT1A, PIH1D2, E2F7, FLJ13224, LRRC9, FLACC1, RSPH4A, C6orf118, HYDIN, SLC2A4RG, PALM, DNALI1, CFAP90, THTPA, GAST, TKFC, SNORD81, OR4K1, C3, EFNB3, PLAC9,
RPL23AP64, KRTAP10-11, SLAMF7, PPIL6, NWD1, DALRD3, DYNC2I2, LOC390282, EXOSC6, VWA5B1, AKAP14, CCN1, ODAD4, DNAJB7, OSCP1, TRMT5, HBG2, OR2A2, IFT172, ELF4, DRC1, ALG1, ZDHHC8BP, CDKL3, DNAAF19,
SERP1, C22orf39, ULK4, ACAA2, WFDC3, CCDC74B, ENSAP3, ZNF502, KRT7, GRIN3B, IGFN1, FANK1, CAGE1, SOX2, ROR2, CIBAR2, CMIP, PTPRN2, HSD17B14, CCDC40, CEACAM16, CCDC78, ENO4, SLAMF8, CDHR2,
GP9, KIF9, ACADL, UGT1A9, GDPD2, SAA2, GSTA2, GPR119, HORMAD2, RBP2, SPA17, SET, MIF4GD, ANHX, ANKRD16, CFAP96, COX6A1, PHGDH, CEP89, FARP1, PGPEP1L, C22orf15, SIGLEC8, DENND6B, TTYH1,
TGM7, CYP4F35P, CCR1, STMND1, CFAP47, FBXO10, GPR78, PLPP3, ITGB4, JPH2, LSM3, AK1, CCDC157, MRC2, HFE, LINC00334, MGC16025, ASH1L-AS1, LRP2BP, ADRB2, LINC01120, CD24, ZNF530, PPP1R13L, CABCOCO1,
GHRLOS, LINC00663, FLJ37035, LOC100128164, LOC100132977, CD86, HBG1, SYNPO, HLF, SLC39A5, ECRG4, MORN2, EFCAB12, WTIP, CETN2, CFAP251, CPZ, PGLS, ICAM4, LOX, RPL26L1, CRB2, CGAS, ODAD3, GSTA3,
PRB4, APOM, TMEM232, OR4A15, CXCL5, LYVE1, KRTAP10-2, LOC100286895, WDR54, SLC16A2, IQCK, TMEM102, SPATA31J1, PACRG, LOC100129321, KCTD15, GPX1P1, CYS1, NADK2, SMARCA4, RPS2, AANAT, KIR3DL3, TGIF1, GNB4,
CHCHD5, AEBP1, AMDHD2, CYP4F12, SUMO3, TMPRSS2, C1orf21, ZBBX, TRPM5, NSUN7, PROKR1, MAPK15, DNAI7, DNAH6, PIK3R2, GPR15, LOC79999, NPHP1, MARCHF10, BICC1, GTPBP6, TMEM105, TTC23L, RARRES2, ZDHHC11,
ARRDC4, ACOT2, ECM2, ARMC2, HRH4, GALNT3, BTC, TCTN1, IFT140, MFSD2B, POLR3H, PLA2G4D, PNPLA3, KIRREL3-AS3, SPMIP3, CFAP157, RPS2P32, LRRC8E, GNB2, FGF8, SAXO2, SLC17A4, NKD2, TMEM179, RPS23,
SAA1, WWC2-AS2, GPR153, BTNL8, FABP5, ID3, RPL23, KIF24, LOC441124, DRC9, MIR1915HG, ZNF275, HTRA2, SUSD3, RPA4, DRAXIN, PLAC8, FAM163A, CABIN1, CCND3, SLC16A5, DIO3OS, OR5C1, HDAC4, PIGV,
RUSF1, TMEM234, FAM238C, FCN3, OR2M7, INTU, OR2Z1, AHNAK, PFKL, EIF1P3, LRCH4, VASN, CFAP46, DOK2, BBOX1, KCNG1, OR5B17, DERL3, SLC41A1, NACA4P, C10orf105, CHRFAM7A, CCDC146, ALOX5AP, LINC00852,
FAM74A1, OR7A10, ZNF728, SPAG16, FCRL2, CATIP, RASSF9, FAM107A, OR10H1, UNC93B5, GARIN1A, KRT15, ITGAM, IFT43, KIF19, TGFB2, SLC12A4, SYCN, RPL17P50, PTCRA, RGMA, ALKBH1, IFT70B, RNF216P1, C22orf46P,
LY6G6C, NLRX1, LRRC27, FLJ43681, TATDN2, PXDN, KIF4A, PBX1, CP, ALG1L1P, FBXO36, RBMY1A3P, C8orf34, ADAMTSL3, CLIC6, KRTAP12-2, FBLN1, ZACN, CRB1, KIF12, MORN3, SGMS2, CFAP69, WFDC12, UGT2B10,
ARRB1, BBS5, AK7, LOC644563, HBM, EFEMP2, TSEN34, F11R, ALDH6A1, SETP10, ADD3, FCGR1BP, LOC392352, FOXM1, ZNF417, DYNLT2B, SMARCD3, PNMA8B, TRPC6, MARVELD3, ANG, LOC100289060, SERPINI2, ZDHHC4, SSPN,
TMPRSS7, TRIM35, CCDC30, PRG3, CD109, RBP1, INE1, RBM22, TRIP6, SPPL2A, RXRA, AIF1, SULT1C2, CHRDL2, ADGRG1, TNFRSF10C, TRARG1, ADGRA3, TNK2, TPRX1, LOC401242, CDK15, PTBP1, MOCOS, PPM1F,
PEX11A, GLI2, TRUB1, RPL12, ERBB2, RFX2, TIPE2, EFNB1, MUC1, B9D1, KRTAP6-1, FOXI3, GPAA1, OR10P1, MROH7, FFAR1, ZNG1F, FAH, AK8, KRTAP6-2, RPL36A, IFT22, DAP, HCRTR1, LAPTM5,
KIAA1549, TMT1A, ARFGAP2, CEACAM22P, ZNF737, RFX3, RGL3, ZNF764, MEIG1, RUVBL2, SLC4A1, YAP1, RPL23AP7, C1R, COMT, IFNA4, LOC100288911, SLA, SLC27A5, OSGIN2, DDX6, CFAP92, SAPCD1, TEX9, GMFG,
DRC12, FBXO43, ALMS1P1, CYP26A1, FYB2, FAM120AOS, CD36, SH3TC1, FLJ38379, COL20A1, HPCAL4, ERAS, LPAR2, SLCO6A1, ANKHD1-EIF4EBP3, DDA1, NCOR1P1, PLAGL1, ARPC3P3, ADORA2A-AS1, EBI3, IL2RB, TRAF3IP2, SYPL2, LOC100286946,
ADGRG5, ZSCAN18, TMEM134, PHF21B, NAT8B, SPEF2, CALCA, PRKACG, TPT1P8, DYNC2LI1, MLLT1, ROPN1, CDCA7, TTLL3, ERICH6, OR4D10, SUGT1P4-STRA6LP-CCDC180, SOBP, PRSS35, TPM3P9, NDUFS5P7, SPATA1, CUBN, MC5R, ANGPT1,
HMGB3P27, TMCO4, PLVAP, NSA2, ZAN, GPT2, CCL15, RPL23AP32, ZNF428, IGF2BP3, CDX1, ABCC6, KRTAP19-5, GJD2, SFRP2, TREM2, CISH, DDAH2, GBA3, SPACA9, RHBDF2, ASB18, GABRE, DEAF1, RBM43,
SPEM1, UBXN10, TTR, GATD1, RORC, SPSB4, CMSS1, TOB1, GH2, MSI2, SDK2, ADAMTS2, MCUR1, CYFIP1, SLC5A2, ACADS, NRL, GPR32, IFT27, AMZ2P1, B4GALT2, PDGFC, SH3YL1, GOLM1, DPEP1,
OR5A1, SMUG1, SLC7A11, NDUFS6, CHPT1, OXER1, TRAF3IP2-AS1, GRP, CIRBP-AS1, SOX9-AS1, CCDC191, GOLGA6L5P, P2RY12, NFE2, LOC100132356, MARK2, PLB1, TBC1D28, C1QTNF9B, TMEM52, LOC100131785, SBF1P1, GABARAPL2, PLCE1, PRSS57,
ITPRIPL2, PGAP6, IER5, DNLZ, LMF2, KRTAP5-6, FAM228B, NDUFS5P2, PRSS33, HDHD3, LRRC34, OLFML3, COL5A1, SHBG, LAMB2P1, FBXL13, VWA7, ADGRV1, ZNF185, RGS10, SYCE3, C20orf96, SLC25A22, GABRQ, HSD17B8,
BMPR1B, NACC1, SSBP4, CHID1, VIM, PLA2G12B, TDRP, DMRTC1, IDH2, COX11, PSMD2, ALDH2, SFXN5, PHYHD1, HMGN2P15, BARX1, ODC1, CRCT1, SERPINA3, GTF3C6, CLEC3B, TBX10, TRIM42, HMGB3P24, FOXJ3,
VARS1, AP4M1, CIMIP2C, TMEM94, SLC29A4, KLRC1, CREBRF, C3orf22, FGD1, RGMB, SNRPG, TMEM238, RAMP1, MDH1B, UBA7, LCE2D, CPLX3, ADIRF, KCNK5, P2RX2, HTR3A, S100A16, TMEM253, APBB1IP, IFI35,
KRTAP4-12, ANKRD18DP, ZSCAN10, DEFB115, PCSK5, C1orf50, ZNF319, C1QA, FRMPD3, DUSP28, ZC3H12D, C5AR1, CAPNS2, ST6GALNAC6, UGT2B17, DEFB118, KCNQ1, SCGB1D1, BIN1, RHOBTB3, FBP1, PMPCA, BCL2L12, COL1A1, TCTN3,
PEX19, TBKBP1, SLC6A19, ADORA3, CCDC17, LRRC10B, ATG9B, RPS26P11, LBX2-AS1, OR7C2, LOC100289290, COMMD6, MT1F, CCN4, NEUROG1, PCED1B, B3GNT9, KLF15, CD1B, GMPR, CFAP91, OPN4, DTNBP1, CLDN23, GRAMD2A,
RHCG, CELA1, B3GNT5, CCR3, LOC389033, TNPO2, HABP2, FUT6, SPATA24, LOC440934, TSTD1, SMAD9, CSGALNACT1, C4A, WBP1, PABPC3, UTS2R, GPC4, IGKV1D-8, TNFRSF10B, ARX, KLF16, PITPNM1, NKX2-5, HSD17B6,
IL17RD, BAGE3, HMGN2, OLMALINC, PDLIM4, IFT74, ZNF74, SCUBE1, PMS2P2, SAXO6, DCT, ZNF449, ARHGAP27P1, CCBE1, LOC100190986, H4C12, SOX9, EXOC3, IL33, CEACAM19, HYI, MAPT-AS1, POU2AF3, CCDC71L, DNAAF4,
PKIG, SULT1C4, HCAR2, KRTAP4-1, LRATD2, RPL34-DT, CHST1, RAPGEF1, MSH5, LPAR5, CLDN10, HLA-DRA, COL21A1, KLHDC9, EXOC3L2, ZNF205, ACOT12, SLN, SERTM1, MORF4, TBC1D22A, CRLF3, HAPLN3, ZNF812P, ZNF962P,
LTBP4, TMEM138, RPSAP15, SLAMF1, UFC1, ALPG, DUXA, PRR21, CIMIP5, LOC730153, SPICE1, TMEM80, PTCH2, CFL1P1, LOC439951, LONP2, TPPP3, CX3CR1, FBXW10, C16orf90, PPY, MTTP, SLC1A3, OR2A14, MPZ,
CRLF1, SERPING1, PSENEN, MGST1, NAV2, FCGR3A, AIFM3, GASK1A, APOBEC3G, TAC4, NR4A1, ATP5PDP3, SELENON, ENHO, UBE2DNL, LINC00482, SMIM22, PTRH1, GHRH, SLC2A5, LOC124685, PTPRA, SAMD10, CHD3, KLHDC8B,
LTC4S, OR4X1, C9orf50, MRPL49, SEPTIN11, SUMF2, MRPS16, RAPSN, C16orf89, AGTRAP, BRD3, MIR99AHG, LOC613038, BAIAP3, LSM4, ASIP, NME5, DIS3L2, MESP1, SNRPEP4, MAPKAPK3, ARL10, ELFN2, SLC3A2, FRG1BP,
HMGB1P16, PSKH1, EEF1A1P32, ATP13A1, PBX4, ALDH9A1, CRACR2B, H4C13, TTLL13, TLCD1, GOLGA2P3Y, NDST2, GPR15LG, TEX101, DICER1-AS1, TMEM107, BBS1, VTI1B, ITIH6, SLC25A45, SLC26A11, C2CD4C, KLF5, NCF4, RPL32,
XIAP, KRTAP10-8, DRAM1, ZNF649, MYH14, ZSWIM7, PCDHB19P, CST7, LOC645181, AQP1, CD19, PSME2, KRTAP19-1, WFDC5, SLC29A4P1, CIROZ, FOXD3, ZNF730, B3GALT6, STON2, FAM86B1, GPR148, TNFSF14, EIF4BP3, CXCL2,
IPPK, SORBS1, PARP4, RPL10A, CD164L2, EMX2, HCG18, OR52N2, PNPLA6, LOC100288798, OR3A3, FBF1, SLC10A1, ALDOA, OR52B6, ZNF648, IL12RB1, SLC5A12, CSRP2, NOVA2, GTPBP3, TCP1P3, ACP6, GABRP, ADAD2,
SPACA5, CIBAR1P2, LOC643438, GNG5, DUSP5P1, DYNLT1, TMEM254, NCCRP1, MICA, ALYREF, SSU72P1, TMEM95, VAX1, ALDH7A1, KLC3, EXOC3-AS1, CYAT1, NEK4, LOC100129478, PSMB8, MYO1F, RAP1GAP, GEMIN8P4, PLEKHA4, LDOC1,
ERGIC3, VSTM1, IQSEC2, HELB, MGC27382, TMED1, LOC653602, UBE2L6, MRC1, PSMF1, PLAAT4, CT47A11, LTB4R, PIGF, ISM2, PEX16, LIF, POLR2J4, LINC00957, NOTCH2NLA, CFAP20DC, SOFU1, TNFRSF8, PARP10, PPM1M,
SLC35F2, DGCR6, ADGRF2P, ZFR2, ADGRD2, CABP2, ACTG1, MACC1, ILDR1, EBP, ZMYND12, DOCK7, AGXT, APLNR, SLC35G3, FAM161A, PRR15L, SLC16A8, LRRC37A16P, AKR7A2P1, SCAMP2, FLJ30901, ZNF735, LRRC15, GPR160,
RIIAD1, SERHL, ZNF575, LOC643997, SCGB2B2, SIGLEC14, TLCD5, TKTL1, HES1, CCN3, FST, SLC25A18, SCGB3A1, DMD, RPL21P44, LOC650157, FAM229B, SFRP4, B9D2, PTPRZ1, LINC01114, PIGO, LOC644172, KRTAP4-11, HLA-DRB1,
GLDC, HLA-K, RHPN1, NHP2, TYROBP, CD44, LOC100128108, GCDH, FBLN2, EFEMP1, PGAM1P5, HLA-DRB5, NR4A3, KRTAP22-1, OR4P4, ANXA2R, IST1, ZNHIT2, CLDN16, YPEL1, CDC37, IFNA16, MTSS2, ABI3BP, OR9Q1,
HTR1A, MTF1, ADAMTS19, FGFBP1, LGI4, TRIM6, LINC02716, EMP3, WDFY4, ACBD7, PPP1R1B, HMGN2P46, SLC22A6, SEMG1, MAGEA6, LGALS9C, OTX1, KRTAP19-7, SLIT1, LOC442293, NPW, DMTN, MYB, CSF1R, C20orf181,
EIF1, CYP2D7, CHMP2A, GPX4, CCN2, ARHGAP6, H4C4, POU2F3, SLC36A3, ZDHHC19, OR1S1, DNAAF11, HLA-G, HRK, RPL36, GRIA1, ZNF479, ALDH1L1, SPHK1, PITPNM2, ANGPT4, WFS1, ENTPD2, PLPPR3, SVOPL,
KLK12, H3C11, KCNMB1, PCDHB1, LTO1, A1BG, MSLN, ICAM3, ACVR2A, LCE3B, PRCP, CFAP107, ECHS1, LYPD2, ZNF71, FAM124B, AMIGO3, SLC23A3, GPR84, KRTAP10-6, HUS1B, GRAMD2B, MLF1, CDC14A, MYCL,
SNRPGP15, ADAMTSL4-AS1, GPX8, STAG3L1, PON2, PRDM16-DT, AQP4, BOLA1, DNAH1, XPO6, CRIP2, PLIN5, RANGAP1, TXNIP, USP36, ANXA2P3, CCDC102A, SST, C11ORF48, TUBB4B, ZNF512B, GBGT1, GPR34, DRC5, HCLS1,
GDNF, DPCD, TTTY14, KLK2, SOX6, MGAT1, C4BPA, RPL26, NPAS1, RNASE4, LINC01590, POP5, ARAP1, CNTN3, PLPPR2, SEBOX, CBX7, VPS9D1, FOXR1, TAGLN2, NLRC5, TRAPPC6A, CPNE7, WLS, MRPL40,
ALDH3A1, CMTM2, ZNF609, ZNF431, ADRA2C, BTBD17, PROSER3, KRTAP13-1, MT1L, GSTM2, RPL13AP3, LINC00602, HYCC1, C19orf18, ABHD15, PROS1, LOC284926, SLC17A9, CSPG5, GPR6, PTN, H3C12, C1QL3, BEST2, FFAR4,
ADAP2, SNX33, RLBP1, TRIM71, LPAR4, DYNLT5, AGBL5, TMEM216, SLC26A4, ADHFE1, IQCH, RNASET2, LY86, KCNG2, ACCSL, MARVELD2, CNGA3, TG, F5, PGAM4, SMKR1, GMIP, ATP5F1EP2, PRSS42P, GNAO1,
USP30-AS1, MASP1, SPATA2L, OR10G3, FLJ44635, PAMR1, FMO2, FOXE1, ARL3, ELOA3P, EPPK1, PYY, PLIN1, TEDAR, GSDMD, TMEM217, CYBB, H4C11, CENPW, GKN1, HLA-DRB3, ACCS, CYP26C1, LOC729887, AKAP17A,
FABP5P3, SLC39A12, LILRB1, TLE3, GRAMD1C, ARHGAP33, ZNF85, CD300A, HOXC12, CKLF, HES5, FIBCD1, TRPC2, BMP7, PMF1, RAD51, LOC400553, GRIK5, INHBE, PNMA8A, SREBF1, LAIR1, GAS2L1, RBP4, RNF222,
TMEM218, GOLGA6L9, KLRC2, LOC729839, LINC00029, CPNE2

Low expression (30):
- LTN1 (listerin E3 ubiquitin protein ligase 1)
- TBCCD1 (TBCC domain containing 1)
- PIK3R4 (phosphoinositide-3-kinase regulatory subunit 4)
- MASTL (microtubule associated serine/threonine kinase like)
- JRKL (JRK like)
- GTF2B (general transcription factor IIB)
- XPO4 (exportin 4)
- SAAL1 (serum amyloid A like 1)
- STK38L (serine/threonine kinase 38 like)
- VMP1 (vacuole membrane protein 1)
- ATOSA (atos homolog A)
- SEC31A (SEC31 homolog A, COPII component)
- ABCE1 (ATP binding cassette subfamily E member 1)
- COX4I2 (cytochrome c oxidase subunit 4I2)
- MPHOSPH10 (M-phase phosphoprotein 10)
- WDR70 (WD repeat domain 70)
- SMTN (smoothelin)
- ADGRL4 (adhesion G protein-coupled receptor L4)
- TAF5 (TATA-box binding protein associated factor 5)
- NRBF2 (nuclear receptor binding factor 2)
- GJD4 (gap junction protein delta 4)
- MRPS35 (mitochondrial ribosomal protein S35)
- CEPT1 (choline/ethanolamine phosphotransferase 1)
- PAPOLG (poly(A) polymerase gamma)
- UTP15 (UTP15 small subunit processome component)
- LOC100133131
- TRMT1L (tRNA methyltransferase 1L)
- ACVR1 (activin A receptor type 1)
- MTREX (Mtr4 exosome RNA helicase)
- MCPH1 (microcephalin 1)
